Organism: Homo sapiens
Source: Enrichr library Rummagene transcription factors
Set type: gene sets mined from supplementary tables of open-access papers
Resource: https://rummagene.com/

Genes (31):
- ALX4 (ALX homeobox 4)
- ASB2 (ankyrin repeat and SOCS box containing 2)
- BMP8A (bone morphogenetic protein 8a)
- BMP8B (bone morphogenetic protein 8b)
- CCDC158 (coiled-coil domain containing 158)
- CCL28 (C-C motif chemokine ligand 28)
- CPA5 (carboxypeptidase A5)
- CYYR1 (cysteine and tyrosine rich 1)
- EPHA5 (EPH receptor A5)
- EVI2A (ecotropic viral integration site 2A)
- GRM6 (glutamate metabotropic receptor 6)
- INSRR (insulin receptor related receptor)
- ITIH5 (inter-alpha-trypsin inhibitor heavy chain 5)
- KCNA1 (potassium voltage-gated channel subfamily A member 1)
- KCTD4 (potassium channel tetramerization domain containing 4)
- KIT (KIT proto-oncogene, receptor tyrosine kinase)
- KLKB1 (kallikrein B1)
- MCHR1 (melanin concentrating hormone receptor 1)
- MYOZ2 (myozenin 2)
- NCAM1 (neural cell adhesion molecule 1)
- NCOR2 (nuclear receptor corepressor 2)
- NEK10 (NIMA related kinase 10)
- PAK3 (p21 (RAC1) activated kinase 3)
- RFLNA (refilin A)
- RSPO3 (R-spondin 3)
- SECTM1 (secreted and transmembrane 1)
- SIX2 (SIX homeobox 2)
- SLC16A9 (solute carrier family 16 member 9)
- TNS4 (tensin 4)
- TSPAN8 (tetraspanin 8)
- ZNF423 (zinc finger protein 423)

Set: PMC10291819-13287 2023 3380 MOESM9 ESM.pdf-50-MESP1 MESP1
Study: PMC10291819
